Angiotensin-converting enzyme 2 (ACE2)
Therapeutic Target Database, clinical trial target

Gene: ACE2
Synonyms: Processed angiotensinconverting enzyme 2; Metalloprotease MPROT15; Angiotensinconverting enzyme homolog; Angiotensinconverting enzyme 2; ACErelated carboxypeptidase; ACEH; ACE2
Class: Peptidase
EC number: EC 3.4.17.23
Function: Carboxypeptidase which converts angiotensin I to angiotensin 1-9, a peptide of unknown function, and angiotensin II to angiotensin 1-7, a vasodilator. Also able to hydrolyze apelin- 13 and dynorphin-13 with high efficiency. May be an important regulator of heart function. In case of human coronaviruses SARS and HCoV-NL63 infections, serve as functional receptor for the spike glycoprotein of both coronaviruses.

Drugs by highest clinical status
Phase 2: GSK2586881 (modulator)
Phase 1/2: ORE-1001 (inhibitor)
Investigative: XNT (activator); PMID18324760C28 (inhibitor)
